# 17209051-Table1

Organism: Homo sapiens
Source: Harmonizome dataset GeneSigDB Published Gene Signatures
Set type: PubMedID
Association: gene-PubMedID associations by PubMedID of publication reporting gene signature
Measurement: association by data aggregation

Genes (10):
- H2AC6 (H2A clustered histone 6)
- MSN (moesin)
- LYPLA1 (lysophospholipase 1)
- IGFBPL1 (insulin like growth factor binding protein like 1)
- H2BC1 (H2B clustered histone 1)
- PDGFA (platelet derived growth factor subunit A)
- KRT8 (keratin 8)
- GLDC (glycine decarboxylase)
- LOXL2 (lysyl oxidase like 2)
- TOP1 (DNA topoisomerase I)

Study: PMID:17209051
Link: http://genesigdb.org/genesigdb/signaturedetail.jsp?signatureId=17209051-Table1
